Organism: Mus musculus
Source: Enrichr library MGI Mammalian Phenotype 2017
Set type: genes associated with a phenotype

Genes (11):
Mybpc3 Ccn3 Gstz1 Dmd Sgcd Scg5 Slc2a4 Dnm1l Myl2 Myh6 Des

Gene set: MP:0002837 dystrophic cardiac calcinosis
